microtubule stabilizing activity
Dictyostelium discoideum, Gene Ontology annotations

A protein-containing complex stabilizing activity that prevents dissociation of microtubules.

Identifier: GO:0140778
Parent terms: is a protein-containing complex stabilizing activity
Aspect: molecular function
Evidence codes: IBA biological aspect of ancestor

Genes annotated directly (1):
- DDB_G0289701 (WD40-like domain-containing protein): enables, IBA
